GO term: vitamin D binding
Species: Rattus norvegicus
Database: Gene Ontology annotations
Description: Binding to vitamin D, any of a group of related, fat-soluble compounds that are derived from delta-5,7 steroids and play a central role in calcium metabolism. Specific forms of vitamin D include calciferol (ergocalciferol; vitamin D2) and cholecalciferol (calciol; vitamin D3).
Identifier: GO:0005499
Parent terms: is a steroid binding; is a vitamin binding
Child terms with annotated genes: D3 vitamins binding (3)
Aspect: molecular function
Evidence codes: IBA biological aspect of ancestor; IDA direct assay; IEA electronic annotation; IMP mutant phenotype; TAS traceable author statement

Genes annotated directly (3):
- Comp (cartilage oligomeric matrix protein): enables, IMP PMID:12426368
- Gc (vitamin D binding protein): enables, IDA PMID:49052; TAS PMID:9774468; IEA; IBA
- Vdr (vitamin D receptor): enables, IDA PMID:2829212; IMP PMID:2829212; IBA

Further genes annotated to more specific terms (1):
- Cyp2r1 (cytochrome P450, family 2, subfamily r, polypeptide 1)
